# DNA duplex unwinding

Organism: Homo sapiens
Source: Harmonizome dataset GO Biological Process Annotations 2023
Set type: biological process
Association: gene-biological process associations from curated gene annotations
Measurement: association by literature curation

The process in which interchain hydrogen bonds between two strands of DNA are broken or 'melted', generating a region of unpaired single strands. (Gene Ontology, GO_0032508)

Genes (42):
MCM6, RECQL, MCM3, RECQL5, DHX9, MCM4, UPF1, PURA, DDX1, MRE11, MCM9, RAD51, RECQL4, DDX12P, MCM5, MCM2, MCM8, GINS4, GINS1, DDX11L8, DTD1, ASCC1, DDX11, BLM, HMGA1,
GINS2, ERCC3, TWNK, IGHMBP2, ASCC3, ANXA1, GINS3, POT1, NBN, WRN, SSBP1, RTEL1, RAD50, MCM7, ASCC2, SUPV3L1, CDC45

Link: http://amigo.geneontology.org/amigo/term/GO_0032508
